Organism: Aspergillus nidulans FGSC A4
Source: Gene Ontology annotations
Aspect: biological process
Evidence codes: IEA electronic annotation

Genes annotated directly: involved in, IEA (7):
ANIA_00318, ANIA_01920, ANIA_04131, ANIA_04859, ANIA_05035, ANIA_05187, ANIA_07250

GO term: proton export across plasma membrane
The directed movement of hydrogen ions (protons) from inside a cell, across the plasma membrane and into the extracellular region.
Identifier: GO:0120029
Synonyms: hydrogen ion export across plasma membrane
Parent terms: is a export across plasma membrane; is a proton transmembrane transport
